Relations of Homo sapiens FNDC4 in curated interaction databases, through Pathway Commons

FNDC4 interacts with AGPAT3 (BioGRID) [PMID 26186194]; ALG10 (BioGRID) [PMID 26186194]; CAV1 (IntAct/BioGRID) [PMID 26186194, 28514442, 33961781]; GALNT11 (IntAct/BioGRID) [PMID 26186194, 28514442, 33961781]; GHITM (IntAct/BioGRID) [PMID 26186194, 28514442, 33961781]; GPR89A (BioGRID) [PMID 26186194]; GPR89B (BioGRID) [PMID 26186194]; HLA-DRB1 (BioGRID) [PMID 26186194]; INTS7 (IntAct/BioGRID) [PMID 26186194, 28514442, 33961781]; LIMA1 (BioGRID) [PMID 26186194]; MPRIP (IntAct/BioGRID) [PMID 26186194, 28514442]; MT-ND2 (IntAct/BioGRID) [PMID 28514442]; MT-ND5 (IntAct/BioGRID) [PMID 26186194, 28514442, 33961781]; NDUFB3 (BioGRID) [PMID 26186194, 33961781]; PIGU (BioGRID) [PMID 26186194]; POLR2G (IntAct/BioGRID) [PMID 21988832]; PPP1R10 (IntAct/BioGRID) [PMID 26186194, 28514442, 33961781]; REEP3 (BioGRID) [PMID 33961781]; SAFB2 (IntAct/BioGRID) [PMID 26186194, 28514442]; SLC9A6 (IntAct/BioGRID) [PMID 26186194, 28514442, 33961781]; TRPM4 (IntAct/BioGRID) [PMID 26186194, 28514442, 33961781].